Organism: Homo sapiens
Source: Enrichr library Virus-Host PPI P-HIPSTer 2020
Set type: human proteins that interact, or are predicted to interact, with a virus or viral protein
Resource: http://phipster.org/

Genes (27):
- APP (amyloid beta precursor protein)
- BAG3 (BAG cochaperone 3)
- BRCA1 (BRCA1 DNA repair associated)
- CD55 (CD55 molecule (Cromer blood group))
- CD8A (CD8 subunit alpha)
- CFH (complement factor H)
- CFHR1 (complement factor H related 1)
- CFHR2 (complement factor H related 2)
- CFHR4 (complement factor H related 4)
- CFHR5 (complement factor H related 5)
- CSMD1 (CUB and Sushi multiple domains 1)
- CSMD2 (CUB and Sushi multiple domains 2)
- CSNK2A1 (casein kinase 2 alpha 1)
- EP300 (EP300 lysine acetyltransferase)
- FBLN7 (fibulin 7)
- FN1 (fibronectin 1)
- GRB2 (growth factor receptor bound protein 2)
- ICAM1 (intercellular adhesion molecule 1)
- NPM1 (nucleophosmin 1)
- SELP (selectin P)
- SRC (SRC proto-oncogene, non-receptor tyrosine kinase)
- SRPX (sushi repeat containing protein X-linked)
- STAT1 (signal transducer and activator of transcription 1)
- STAT3 (signal transducer and activator of transcription 3)
- SUMO2 (small ubiquitin like modifier 2)
- SVEP1 (sushi, von Willebrand factor type A, EGF and pentraxin domain containing 1)
- VCAM1 (vascular cell adhesion molecule 1)

Gene list: Human rhinovirus A82 1C
